Organism: Mus musculus
Source: Alliance of Genome Resources curated wild-type expression
Aspect: anatomical structure

Genes expressed here (1):
- Dll4 (delta like canonical Notch ligand 4): (TS23, knock-in reporter) PMID:15923152

Structure: principal artery to hindlimb
Identifier: EMAPA:16812
Parent terms: part of intersegmental artery
